Organism: Homo sapiens
Source: Probes & Drugs

Targets (15):
- CYP2C9 (cytochrome P450 family 2 subfamily C member 9): biochemical pActivity 4.5
- PTPN11 (protein tyrosine phosphatase non-receptor type 11): biochemical pActivity 5.25
- KMT2A (lysine methyltransferase 2A): biochemical pActivity 4.6
- TGR: biochemical pActivity 4.4
- POLB (DNA polymerase beta): biochemical pActivity 5.0
- PTPN7 (protein tyrosine phosphatase non-receptor type 7): biochemical pActivity 5.46
- HSD17B10 (hydroxysteroid 17-beta dehydrogenase 10): biochemical pActivity 4.75
- KDM4E (lysine demethylase 4E): biochemical pActivity 4.6
- RECQL (RecQ like helicase): biochemical pActivity 4.78
- L3MBTL1 (L3MBTL histone methyl-lysine binding protein 1): biochemical pActivity 5.25
- TDP1 (tyrosyl-DNA phosphodiesterase 1): biochemical pActivity 4.8
- CYP2C19 (cytochrome P450 family 2 subfamily C member 19): biochemical pActivity 4.65
- MEN1 (menin 1): biochemical pActivity 4.6
- MAPT (microtubule associated protein tau): biochemical pActivity 4.7
- BLM (BLM RecQ like helicase): biochemical pActivity 4.7

Compound: WAY-347454-A
